SOX11 (SRY-box transcription factor 11)
Homo sapiens, RegNetwork

Targets (4):
- POU3F2 (POU class 3 homeobox 2)
- POU3F3 (POU class 3 homeobox 3)
- SPAST (spastin)
- TUBB3 (tubulin beta 3 class III)
